Transcription factor: PPARG (peroxisome proliferator activated receptor gamma)
Species: Homo sapiens
Database: ChEA3 tissue library, pancreas
Content: genes co-expressed with the factor in samples of this tissue

Co-expressed genes (300):
ASAP2, EPHA2, SEPTIN9, STYK1, FHL2, PHLDA2, HPCAL1, DNASE1L1, LPCAT2, RARG, CTTN, ACSF2, IL18, SNX8, MORC2, GATA3, GIPC1, ALDH3B1, RHOF, FAM111A, MYEOV, CRIP1, PITX1, ACER3, PLCB3,
BMAL2, SLC52A3, SLC16A5, PEDS1, DNMBP, SLFN13, CHAF1A, SIM2, PRR15, CANT1, OSBPL3, DOCK5, PLCD3, PRICKLE3, SAMD10, CACNG6, MRGBP, MYOF, AFAP1L2, S100P, OSCAR, NDE1, NUP62, SAPCD2, ZNF341,
PYCR1, PIM1, SGO1, TRIOBP, GALE, HRH1, CENPE, E2F1, RMI2, FLNB, EFHD2, KNL1, ADGRE5, HOXB6, GPR39, NFE2L3, CRYBG1, KCTD5, VSIG10L, TMEM156, FOXQ1, TMEM92, SH3RF2, CTBP2, MUS81,
C11orf68, RHPN2, FANCI, C6orf132, TRIM16, CAPG, ABHD17C, SLC16A3, CAV1, IFNWP19, AP1S3, MAD1L1, HOXA6, GPRC5A, DTX2, P3H2, MGME1, MEAK7, TACC3, ZDHHC7, CDK1, SLC25A10, PLEKHA7, HTR1D, EZR,
PRC1, NADK, PKMYT1, SLC29A2, CKAP2L, ARMC7, SH3BP1, PRR11, AXL, HOXC6, GTSE1, SLC4A11, ADAMTSL5, UNC93B1, FNDC11, CGAS, HOXC11, CCDC137, TSPAN15, TSC22D2, IQGAP3, ATAD5, RCCD1, TRIM65, KIF18B,
ELF4, SART1, HJURP, ACTN4, FRMD5, LMNA, EHD1, SLC16A13, TMEM139, CENPF, GINS1, NR1H3, SLC45A3, LIG1, TRIM28, DDX11, QTGAL, SIPA1, SLC10A3, LY6E, SPC24, SPATS2L, CARD11, TCOF1, PUS1,
ARHGAP27, CPTP, SMAD3, XYLT2, PAK4, AKAP1, PIF1, TNNI3, AMIGO2, CDCA7L, SACK1H, IL31RA, PLPP2, CNN2, TMC7, ITGBL1, GAS2L3, TRIP10, WDR62, GNA15, INCENP, FOXD1, RRAS, TEDC1, MCM5,
E2F8, EPN1, HMG20B, TNNT1, PRAG1, TBL3, CAPN1, TJP3, GRTP1, TANC1, ACY1, TOX2, NFATC2IP, POLD1, CEP131, BLM, ADORA2B, BRCA2, CORO1B, PLBD1, IQANK1, IKBKG, PAQR4, VASP, DVL1,
PKP4, PPP4C, HOXA11, CCNF, KREMEN2, CAV2, CRYBG2, KIF22, TONSL, TEDC2, HOXB7, E2F7, ATAD2, TRIM6, RPS6KA4, TSPO, POLQ, HOXB3, ATAD3A, RNF215, KIF23, ARHGEF19, LIMK1, CCHCR1, TMEM44,
VPS37B, CIP2A, BCL9L, STIL, BAIAP2L1, ACP7, SCRIB, MAP3K10, MKI67, ABCC1, ABTB2, ATF6B, ARHGAP11A, PABPC1, DDIAS, ZNF787, RACGAP1, TROAP, POLR1G, MAZ, SMC4, FAM111B, TBX15, RBMS2, PAK1,
CEP55, RBM42, MICB, RAB34, PLEK2, HSPBP1, PEX10, KIF11, DENND3, C1QTNF12, SLC35F2, UGT1A4, EPN3, PKM, DIAPH3, TRERF1, DDX12P, PTK6, LRRC45, DDX27, MSL3B, CACNG8, RUMY2, DSN1, TRIM11,
BCAN, KLF5, GALNT7, HELLS, RIPK4, KIF18A, FERMT1, FAM43A, PTPN14, CIT, SHH, PCMTD1P3, ZNF488, PTBP1P, PKP3, TRIM59, ST3GAL4, NFKBIB, GEN1, KRT19, GTPBP3, NCAPG2, ASPM, SRMS, KIF15
